microRNA set: 14-3-3 protein binding (GO:0071889)
Species: Mus musculus
Database: miEAA, GO Annotations indirect mature

microRNAs (100):
mmu-let-7b-5p, mmu-miR-101a-3p, mmu-miR-10a-5p, mmu-miR-10b-5p, mmu-miR-1192, mmu-miR-125a-5p, mmu-miR-125b-5p, mmu-miR-126a-5p, mmu-miR-129-5p, mmu-miR-138-5p, mmu-miR-143-3p, mmu-miR-145a-5p, mmu-miR-149-5p, mmu-miR-150-5p, mmu-miR-155-5p, mmu-miR-15a-5p, mmu-miR-181a-5p, mmu-miR-181b-5p, mmu-miR-181c-5p, mmu-miR-181d-5p, mmu-miR-182-5p, mmu-miR-1894-3p, mmu-miR-1897-5p, mmu-miR-1904, mmu-miR-1955-5p,
mmu-miR-199a-3p, mmu-miR-19b-3p, mmu-miR-1b-5p, mmu-miR-204-5p, mmu-miR-210-3p, mmu-miR-211-5p, mmu-miR-214-3p, mmu-miR-221-3p, mmu-miR-26a-5p, mmu-miR-290a-5p, mmu-miR-292a-5p, mmu-miR-297a-5p, mmu-miR-298-5p, mmu-miR-29a-3p, mmu-miR-29b-1-5p, mmu-miR-301b-3p, mmu-miR-3058-5p, mmu-miR-3065-5p, mmu-miR-3076-5p, mmu-miR-3079-5p, mmu-miR-3089-5p, mmu-miR-3090-3p, mmu-miR-3098-3p, mmu-miR-30e-5p, mmu-miR-324-3p,
mmu-miR-329-3p, mmu-miR-338-3p, mmu-miR-339-5p, mmu-miR-342-5p, mmu-miR-3473c, mmu-miR-34b-5p, mmu-miR-351-5p, mmu-miR-362-3p, mmu-miR-378b, mmu-miR-425-5p, mmu-miR-466b-3p, mmu-miR-466c-3p, mmu-miR-466d-5p, mmu-miR-466f-3p, mmu-miR-466h-5p, mmu-miR-466i-3p, mmu-miR-466i-5p, mmu-miR-466j, mmu-miR-466k, mmu-miR-466l-5p, mmu-miR-466m-3p, mmu-miR-466m-5p, mmu-miR-466n-5p, mmu-miR-466o-3p, mmu-miR-466p-3p,
mmu-miR-466q, mmu-miR-467f, mmu-miR-494-3p, mmu-miR-495-3p, mmu-miR-5107-5p, mmu-miR-511-5p, mmu-miR-5129-5p, mmu-miR-532-5p, mmu-miR-541-5p, mmu-miR-544-3p, mmu-miR-574-3p, mmu-miR-669d-5p, mmu-miR-669f-3p, mmu-miR-669m-5p, mmu-miR-670-5p, mmu-miR-693-3p, mmu-miR-705, mmu-miR-706, mmu-miR-709, mmu-miR-712-5p, mmu-miR-741-3p, mmu-miR-758-3p, mmu-miR-7a-5p, mmu-miR-7b-5p, mmu-miR-9-5p
